Organism: Mus musculus
Source: Alliance of Genome Resources disease annotations
Evidence codes: IEA electronic annotation

Associated genes (7):
- Dusp14 (dual specificity phosphatase 14): implicated via orthology, IEA based on CG15528 (Dme)
- Aatf (apoptosis antagonizing transcription factor): implicated via orthology, IEA based on Aatf (Dme)
- Dusp21 (dual specificity phosphatase 21): implicated via orthology, IEA based on CG15528 (Dme)
- Dusp18 (dual specificity phosphatase 18): implicated via orthology, IEA based on CG15528 (Dme)
- Acaca (acetyl-Coenzyme A carboxylase alpha): implicated via orthology, IEA based on Acc (Dme)
- Acacb (acetyl-Coenzyme A carboxylase beta): implicated via orthology, IEA based on Acc (Dme)
- Dusp28 (dual specificity phosphatase 28): implicated via orthology, IEA based on CG15528 (Dme)

Disease: chromosome 17q12 deletion syndrome
A chromosomal deletion syndrome that has material basis in a chromosome 17q12 deletion and that is characterized by renal cystic disease, maturity onset diabetes of the young type 5, cognitive impairment, developmental delay (particularly of speech), autistic traits and autism spectrum disorder.
Identifier: DOID:0060404
Synonyms: 17q12 microdeletion syndrome
Parent terms: is a autosomal dominant disease; is a chromosomal deletion syndrome
